MROH2B (Homo sapiens): relations recorded in curated interaction databases

MROH2B interacts with CIT (BioGRID) [PMID 31586073]; GBF1 (IntAct/BioGRID) [PMID 30021884]; RPLP2 (IntAct/BioGRID) [PMID 30021884]; UGP2 (BioGRID) [PMID 22939629].